Organism: Homo sapiens
Source: ChEA3, ReMap ChIP-seq library
Content: genes near the strongest ChIP-seq peaks of the factor, merged over experiments

Putative targets (1452):
CHRNA4, IQCE, BRAT1, PDE9A, ADGRB1, CD300C, GET4, SCARF2, MT-TE, MT-ND6, MT-CYB, MT-ND5, MT-TL2, MT-TS2, MT-TH, MT-TT, SPI1, CD300LB, MT-TP, MT-ND4, MT-ND4L, MT-TR, MT-ND3, MT-TG, MT-CO3,
PSMG3, MT-ATP6, RAB40B, MT-ATP8, MT-TK, MT-CO2, MT-TD, MT-TS1, PSMG3-AS1, MT-CO1, MT-TY, MT-TC, MT-TN, MT-TA, MT-TW, RNU6-994P, MT-ND2, MT-TM, MT-TQ, MT-TI, UNC5A, SERPINE1, MT-ND1, MT-TL1, LINC01304,
TFF3, MIR4525, CSNK1D, MYBPC3, MT-RNR2, MT-TV, MIR4648, MT-RNR1, MT-TF, COL6A1, FN3KRP, BHLHE41, RNY1P9, LINC01970, ZNF853, LINC00229, ASB13, EGFR-AS1, WDR45B, AP1S1, ELFN1-AS1, SSPN, AGO2, ERICD, CYB561D1,
ATXN7L2, MIR548J, FZD8, MIR4683, MROH5, MIR3689C, C9orf50, MIR3689A, DCXR, MIR3689D1, NTMT1, TMEM184A, TSNARE1, MIR3689B, MIR3689D2, BCKDHA, EXOSC5, MIR3689E, MIR3689F, RAC3, KIAA1671, LHFPL7, CERK, CENPX, LRRC45,
GALNT9, MIR4653, LINC01694, NRIP2, RNASET2, GRID2IP, KLF15, MIR5190, PROK1, RET, FSCN1, SYNDIG1, THBS2, GPR146, MIR4747, HIRA, MIR6069, TEPSIN, NDUFAF8, C22orf39, RN7SL812P, MRPL40, B9D2, MIR3909, AMIGO1,
RNU6-1150P, CDH5, RNF187, HUNK-AS1, RNU7-134P, GPER1, TFIP11, KDELR2, DAGLB, MIR661, VASH1, PARD6G-AS1, MIR6815, BIRC5, LFNG, LINC01269, RN7SL66P, EIF2AK1, SLC19A1, ADAM30, MIR4656, PLEKHG3, BHLHE40, TFDP1, PPP6R2,
CRAMP1, IL31, IFT140, TASOR2, BHLHE40-AS1, PRLHR, MIR4487, TPSD1, RNU6-218P, HEXD, RAB11FIP5, PPIA, HPCAL1, MIR339, OGFOD3, AMZ1, MICALL2, B3GNT4, SPMIP8, OSBPL2, RN7SL836P, RNA5SP158, RASA3-IT1, RN7SKP79, MIR4666A,
RASA3, ITGB2-AS1, RN7SKP169, H2AC25, H2BC26, FER1L6-AS2, CHMP1B-AS1, PER1, CD300LD-AS1, ASB6, ATP11A, MIR4286, GIPR, TMEM235, PPP1R36, ABCC3, AP5Z1, MIR7855, EML2, KRTAP12-4, KRTAP12-3, CHMP1B, TERT, ZNF12, TBATA,
TMTC1, HSF2BP, HEXD-IT1, RNU6-495P, GJD4, RRP1B, DENND3, TET3, ANKRD33B, C8orf74, TRPM2-AS, EIF4A3, HHLA1, TUBB4B, MIR330, EML2-AS1, H3-4, BBC3, RN7SL851P, MCM3AP, YBEY, TSPEAR-AS2, EXOC3-AS1, EXOC3, CEP131,
MIR6883, VGF, ZNF331, CRACDL, SCN5A, RAB7B, RNU6-993P, RASD2, CDIP1, SNX8, SGSH, RNU6-225P, ANAPC13, LINC00885, CEP63, EIF3B, ASAP1, TEX264, VILL, TBX10, ADCY1, DNAAF5, OPA3, GPR4, SYPL2,
DENND6B, MIR7854, DDC, RHBDL3, LINC01627, SLC26A11, CNGB1, RN7SL752P, MIR8077, INTS15, CIMIP2A, SF3B6, FAM228B, MIR642A, LDLRAD4-AS1, COBL, PRKAR1B, SEPTIN2, GPS1, ZFAND2A, ADNP2, NR1D1, MCRIP1, DGUOK-AS1, RBFOX3,
SLC34A3, HOXA11, HOXA10, HOXA9, MIR196B, HOXA10-AS, HOXA11-AS, RNU6-1, NUDT8, KMT5B, LINC00322, PVALEF, STPG3, RPL27, IFI35, RN7SL454P, PPP1R27, OXT, TBC1D14, VAMP2, ATP1A3, TGFB1, ARG2, MIR133A2, LMTK1,
AVP, MCM3AP-AS1, KRTAP12-2, LSS, KRTAP10-11, TRH, HSPA2, LINC02361, STPG3-AS1, RNF224, EFCAB6-AS1, RNA5SP252, RCAN1, PCBP1-AS1, RNU6-924P, SLC6A18, PIK3IP1-DT, PIK3IP1, NELFB, KRT7-AS, RFNG, SEMA3B-AS1, SEMA3B, RN7SL202P, CHLSN,
SLC16A5, CDC42EP4, LINC01973, HDLBP, RNU6-236P, MIR3190, HMOX1, RNU6-782P, RNU6-575P, BSND, ACY3, SIPA1L1, KRT86, LINC01936, ZNF384, CHTOP, TRIM17, UNCX, LRRC43, FBXL14, SLC39A13, SCNN1A, TG, SEC14L5, AFMID,
ARID3C, DCTN3, RPP25L, MIR4526, TK1, ZNF316, LINC02519, TPSAB1, TEF, SLC6A19, TP53I3, LINC02290, CLEC3B, PPL, MIR6872, RNU7-35P, DLX3, LINC02236, VAT1, SIGMAR1, MGAT3, SELP, RND2, LTBR, UBE2QL1,
UTF1, CYSRT1, C1orf220, CYP2W1, GALT, SSTR2, MRPS23, TSPEAR-AS1, AK8, SPACA9, HOXA7, LINC01431, LINC01485, DISP3, CAMK2A, ZNRF3, SCN4A, GCGR, MIR4425, MIR649, SLC7A4, ZNF574, ASPSCR1, RNU7-121P, LRTM2,
KRT7, NPFFR1, RHBDF2, SNORA24B, RN7SL555P, TMEM91, MRGPRD, SUMO3, ZDHHC4, GRIK5, WIPI2, HOXA3, MIR4472-1, SRRD, HPS4, CRB2, RNU6-859P, PLEC, MEIS3, CD300LD, CPSF4L, KCNB1, CD19, ITFG2-AS1, LINC01503,
C16orf96, NMUR1, ITGB2, NPSR1, S100A13, RNU6ATAC22P, ITFG2, ADAMTS10, LSMEM2, GNB3, TMEM255B, BAIAP2L2, LINC01471, SGPL1, LINC00592, LINC02034, ANKRD61, LINC01814, ACTN1, LINC02874, HOXA13, HOTTIP, INSRR, MYBPC2, MIR4294,
SCX, ACTN1-DT, CNTFR, HOXA6, EPB41, MARCHF10, MIR589, PDZD7, ENPP7, SFXN3, MIR4739, LINC02078, CSF2RB, VENTX, FN3K, TRIL, BOP1, ARRDC2, DNAH17-AS1, ZSCAN22, LRRC74B, HSF1, MCF2L, RNU7-81P, KLHL22,
NXT1, MED15, LINC01424, GPR68, PARP16, RNU5A-1, GPR162, RNU6-1216P, LINC00896, OC90, LINC02371, GZF1, ILF3, SNORA3C, RNF208, GNA13, ROCR, LINC01152, MIR7112, RNA5SP96, FSD1, LINC01447, UBE2G2, TOMM5, HIF3A,
ILF3-DT, RNU6-1149P, LINC02547, ICA1, MIR6795, MIR1250, RHBDF1, P3H3, SPRN, DEPTOR, WTIP, CDCA3, USP5, C8orf17, MPG, FAM20C, CHKA, SYNGR2, RUNDC1, IKZF1, PTGES3L-AARSD1, CACNA1C-IT3, FBXL18, HPCAL4, PPIE,
PTGES3L, PLXND1, HACL2, ELAVL3, LINC00207, AFAP1L1, MYO5C, SLC9A3-AS1, RNA5SP46, SMPD5, AIF1L, GML, ADPRH, LINC02139, ZMIZ2, LINC01946, LINC01987, HRH3, UPP1, MIR4740, RABEP2, CCNB2, PAX8-AS1, VSTM2L, MIR6131,
ZNF7, HOXA5, S100A1, ZFAT, RNU6-921P, CNNM3, SCRN1, LRRC59, RNU5B-1, HK1, LINC00963, DIRAS2, ASB18, SDK1, CHTF8, MATN4, RBPJL, FRMPD1, CAMK2G, MIR6787, LINC01816, LINC01303, UTP4, KCTD7, PDGFA,
KRTAP12-1, UROC1, BAIAP2, C1QL1, UBE2I, TBC1D16, CCDC40, KCNG2, NHSL3, ROPN1L, RPS6KB1, BAIAP2-DT, MC1R, TUBD1, CFAP74, CHST12, TMIGD2, MIR4285, CNNM3-DT, PRLH, MIS18A-AS1, MIR3186, TBC1D22A, MIR6746, THEMIS2,
MMP25-AS1, IL32, RNU1-125P, EPHA2, SACK1A, RHPN1, MST1R, RIMS3, RNU6-1140P, PLA2G4F, USB1, MIS18A, SH3BP5, IRF2BP1, LINC02092, ZDHHC3, ARMC7, MRPS26, SNAPIN, DRD2, LIF-AS1, RHPN1-AS1, DGCR12, IGSF22, MIR6806,
TUBGCP6, TLR10, CIBAR2, STAP2, AIRE, EXOSC7, RNA5SP69, PIM3, MIR6821, SUN1, IFRD2, RN7SKP167, COX19, RN7SL159P, KRTAP10-10, SLC6A12, RNU6-235P, CYTH3, LINC01559, RN7SL260P, PTPN7, LINC00051, FRMD4A, CD27-AS1, TAPBPL,
MGAT3-AS1, LINC00920, IER5L, UCN, LINC00619, LINC00662, NUAK2, KANSL3, RNA5SP277, GALK1, FER1L5, PIANP, LTBP2, MSH6, A1BG, A1BG-AS1, ASPHD2, PCDH7, RNA5SP428, ARSA, POU2F2, RNU6-454P, GNRH2, MPND, PCBP1,
CD9, GRIFIN, LINC00528, RPS6KA2, ZNF319, ALDH6A1, PMVK, TMEM177, PPCS, HES7, FENDRR, MON1A, ADGRD1-AS1, TLCD3B, ZMYND12, SP2-AS1, USP3, SP2, SLC7A10, PRR29, MLIP, RNA5SP494, PNPO, LINC00552, ZNF497,
LIN52, PLA1A, ZBP1, HAS1, HINT2, ABCG1, TMEM8B, EXT1, PIP4P1, RASGRF1, MS4A18, KCNF1, RNU6-730P, BAHCC1, NOD2, RBAKDN, RNA5SP24, CAMK2B, CLTCL1, JPT2, GNGT2, ABI3, FOXF1, RNA5SP448, MINK1,
RNA5SP495, SNORA77, LORICRIN, EEPD1, DNAJC5G, RNA5SP473, PBXIP1, IGFBP1, LINC02063, IGLV6-57, MIR26A1, MIR3147, CLCF1, SLC30A3, SOHLH1, SVIL-AS1, LIF, RNF216-IT1, MMP25, CRELD2, LINC01671, MIR6070, C1R, CD80, RN7SL140P,
DGKE, ALG12, C2CD4B, SPAG8, MIR5580, TRIM54, ELDR, VSTM2B, PHACTR3, FUT2, CDCP2, PRR29-AS1, SNORD118, LINC01029, SH2B2, TNFSF14, SNAI3-AS1, NOSIP, SGSM1, INTS1, TMPRSS6, SBK3, ARL4C, PRECSIT, URGCP-MRPS24,
MIR7109, MS4A15, MVD, USP36, NDST1-AS1, MPV17, ITPRIPL2, PIGH, ANPEP, B4GALT2, TMPRSS9, ZDHHC11, AIFM3, MIR6829, NDST1, FIGNL1, MEF2D, PRR12, PRKCG, TP53I11, PCAT1, ADCY5, LINC01679, ANO1-AS1, RNU6-961P,
MANSC1, SEMA4D, POLR3K, QPCTL, ITGB5-AS1, PRSS33, MIR202, RPL32, CENPA, SLC35F6, RNA5SP397, KRTAP10-1, D2HGDH, SNRPD2, ARID5A, VGLL4, RN7SL663P, RNA5SP497, ACAD9, ZSCAN20, HMBS, YDJC, KCNT1, IQCK, LRFN2,
CDC16, MIR6817, KNOP1, SLC26A9, MCM5, MIR202HG, HDHD5-AS1, KIF17, SNORA7A, LINC02870, IL11RA, TRIM11, DBP, PKM, SHKBP1, SBK2, MIR6730, MIR4777, INMT-MINDY4, CHST13, SNRNP25, CYP1B1-AS1, MIR4738, UNK, USP42,
FAM135B, FOXK2, RPL22, LINC01547, PRSS21, CFAP57, BID, FOXJ2, APEX1, VEZF1, SLX9, ELFN1, OSGEP, UBASH3A, B3GNT8, HSPBP1, BRSK1, IGLV3-25, FADS3, RNU6-655P, CHRAC1, DRC1, LRATD2, SNORA20B, PNP,
RNF213, YEATS2-AS1, PARD6G, LINC00898, OR7E47P, ACTB, MRPL53, MANBAL, TOX2, EWSAT1, RNU6-1238P, TMEM86A, H3-3B, TNS4, STEAP3, RABAC1, ERCC6, SEC31B, HIF1AN, TRAPPC5, KDM6B, IGLV11-55, RN7SKP78, MIR3155A, FBXO10,
ACOT6, ABHD16B, LINC01686, TMEM107, PARP10, FKBP1B, LINC02860, RNF207, BAD, RNU2-14P, TMEM72, SLC16A8, LAMTOR5, GALP, NMRK2, NDUFB8, MIR7974, OR51I2, SPSB1, HDAC10, LINC02142, ATP6V0B, AQP3, WDCP, MIR6875,
SRRT, HGH1, ODF1, DGCR11, SERTAD2, MIR1-1, TRIP6, SRGAP3-AS3, DEPP1, TRMU, IGDCC4, SH3RF3, RN7SL173P, LINC01518, RN7SL32P, P4HB, MLLT11, SPATC1, RNA5SP97, RPS19BP1, SH3RF3-AS1, SH3TC1, CSGALNACT2, SLC8A3, ZNF696,
FGFRL1, CCDC24, RNU6-419P, MANF, CIZ1, DNM1, ARHGAP39, CYB5R3, MYMK, CCDC116, MROH1, RBM15B, C19orf12, TMEM97, LY6E, SPOP, LINC01637, CD27, KPNB1, TRPV3, CLCN7, CPN2, EFCAB5, RN7SL396P, ANKRD33B-AS1,
CALN1, RNU6-215P, TTYH3, LOH12CR2, BORCS5, CDT1, DPT, NRL, GTSE1, PTPRU, KCNK4, ZNF837, EIF4G1, VCF1, SSH2, IPPK, CD7, GTSE1-DT, LINC00354, ATP4B, RHNO1, FITM1, DGCR5, ZBTB20-AS1, NR2C2AP,
MIR6779, GALNT15, CHSY1, ZSCAN2, COL6A2, GRK1, ACVR2B-AS1, HPS3, ALPK3, TTC31, NCAN, MIR568, MEI1, MYADM, LMF1-AS1, PDE2A, RGS16, GNA12, TMEM78, TOP1MT, RNU6ATAC, LY6E-DT, RHOB, SLC16A3, STEAP3-AS1,
WSPAR, DGKG, MSL1, GPRC5C, CST5, TUBB3, MMD2, HES1, RNU6-220P, CCDC142, RMDN2-AS1, HNRNPF, ACVR2B, FOXH1, ZFTRAF1, KIFC2, PPP1R16A, FRMD1, MYO1F, CFAP251, ST3GAL1, RALB, VASH1-AS1, HSF5, NR1H3,
GALNT16, NCF2, ZDHHC5, FAM221B, LINC02097, S100A14, ZNF835, DCAF11, ZNF75A, COG1, NRAP, LRRC58, LSM14B, CYMP-AS1, MIR6846, MIR3065, MFN2, SIRPA, KCNMA1-AS3, LINC02544, YPEL4, ACP2, LY6D, VPS37B, VWC2,
PRR9, MAP3K8, PRMT2, MIR6880, GTF3C2-AS1, SLC41A3, LINC01823, TIGD7, THEM6, PFKL, LAMC3, SUN3, CCDC9, ALOXE3, PIEZO1, SNORA80D, PCDHA12, MAX, IL40, COL18A1-AS2, RAI1, VAMP1, GADD45B, DCAF7, CASP7,
DLX4, LINC00689, NDUFV1, C7orf57, MIR7848, GABRQ, HUS1, TRAPPC10, KNDC1, LRRC25, MAP6D1, ABCF3, PFKFB3, MIR3127, RNU6ATAC18P, LSM7, NDUFV1-DT, SPPL2B, FOXM1, ABLIM2, UCN3, TEX44, RP1L1, FCMR, IL24,
TULP3, FANCG, VCP, TMEM61, MIR657, ALPI, RNU6-756P, PIGO, KLHL31, MOGS, ZNF544, PSD2-AS1, HRC, TRPM4, CLP1, MIR5684, ACP6, ESYT1, PRRG2, MTNAP1, CIB4, ZC3H10, MCHR1, NPR2, RNU6-201P,
TPD52L2, MAPK8, PLEKHF1, MIR3154, MIR199B, RN7SL552P, TPM3, MIR190B, SNORD3J, NAA80, TMEM229B, RN7SL496P, KCNA6, RPS6KA2-AS1, LZTS2, HYAL3, PYGO2, TMEM204, UBOX5-AS1, GAS6, GAS6-DT, MIR4505, GPIHBP1, GREB1, RPS5,
C10orf71-AS1, C10orf71, RNU6-781P, LINC01257, PCDHA13, PLEKHH1, CILP, ZNF605, CHFR, ZNF26, GRTP1, RN7SL280P, G3BP1, LINC00208, RN7SL213P, MIR4754, HDHD5, ARFGEF2, TYMS, LINC01993, SUMF1, DDX55, CRTC1, TNS1, C19orf81,
GABRD, ADAMTSL2, RPL41, ELFN2, PEPD, S100A6, TLX1, SPAG5-AS1, MYL12B, RNA5SP531, TRAP1, LINC01750, MEGF8, SWSAP1, LINC00887, CLPX, ARHGAP28, VPS11, PSMC3, GRHPR, RN7SL69P, SACK1D, TYMSOS, GPR142, RPL37A,
CSTB, ALDH1L1-AS1, TLX1NB, PAPOLB, RN7SKP157, C17orf67, PLD2, LDLRAD4, GDF15, MIR3189, TNRC18, MAP3K12, TMC6, KLHL11, SPAG5, CDC42SE1, LACTB, NANOS3, LOXL4, FAM91A1, CAMK2N1, LINC02579, RNA5SP103, PLCD3, ACBD4,
MAFK, SLC25A1, RN7SL215P, RBM6, GABPB2, CFAP100-DT, YPEL2, MIR6836, P4HA2-AS1, MIR4323, CFAP100, LRP11, MTERF4, ERCC4, ING4, NAB2, TARBP2, MINDY4, OPTC, AJUBA, ARAP1-AS1, ING1, KCND3, PANTR1, ATOX1,
IGLV3-27, NEMP1, CCDC30, MIR4265, SEC61G, RNU6-1219P, ZNF71, NPEPL1, SEPTIN12, ZNF500, SMIM22, MIR4701, RNU6-175P, EFR3B, YPEL1, C10orf120, LINC01159, RNU6-612P, MIR3917, TMC8, MRGPRF-AS1, RNU6-1313P, MTRNR2L8, CRMA, KLF10,
PAPLN, RN7SL541P, JADE2, PKD1L1-AS1, MCOLN1, RN7SKP239, JUNB, LRFN4, ADCY8, LINC01276, MYL12A, PLXNB2, POLR2F, LSP1, ITGB1-DT, AIRN, DRAM2, NLRC5, MCEMP1, RNA5SP486, SPATA31E1, MTHFSD, PGM2, ALDH3A2, MRAP,
ZHX2, COL18A1, NTN5, MIR4647, HSP90AB1, C1orf56, RAB3A, CD22, TMC2, KLF11, LINC02913, CEPT1, PRKCH, AQP7, C1QB, MIDEAS, MIATNB, PCDHA11, RPS6KA2-IT1, C22orf23, LINC01863, ALDOC, MTRNR2L3, ALDOA, SPIB,
STMN1, CYBA, LINC00620, CREG2, POU3F3, SLC35B2, PTK7, PTTG2, FSTL1, FIMP1, CFAP144, SNORD66, FAM131A, CCDC154, CARS2, TPSB2, MRC2, SLC20A1, MESP2, TNS3, DPH2, RN7SKP171, SNX20, DOC2A, RNU6-456P,
LINC01843, NFATC2IP, FOXA3, MRGPRF, DPF1, MIR3201, STK40, NARF-IT1, MGAT5B, NOTCH3, CACNG8, CD74, RNU1-64P, IL17RA, LINC01348, CA4, SMAD2, WBP1, UFSP1, RUFY4, PHOSPHO1, LINC02304, IGLV10-54, CA11, LINC00900,
TBKBP1, EMID1, S100A5, MIR5787, MIEF1, SYMPK, CCN4, LINC02351, NOC2L, LINC00316, CAMK1, LINC00189, BACH1, KLHL38, RNA5SP496, SYNC, SKOR1, BCL7A, CACNA1I, MIR130A, MIR4298, PSMD2, RN7SKP130, NOP14, RTKN,
INO80B, INO80B-WBP1, PSAP, MACROH2A1, CALY, BMF-AS1, LIMD1, PSME1, PCBD1, SOX12, NRSN2, GNB1L, NOL4L, S100B, RNU6-370P, SLC33A2, MCEE, METTL13, CD82, WDR89, LINC00895, ATG16L1, LINC01558, RTL10, COTL1,
DSCC1, HOXA4

Transcription factor: CLOCK (clock circadian regulator)
